SUM44PE (part 2 of 2)
Homo sapiens, Harmonizome dataset Heiser et al., PNAS, 2011 Cell Line Gene Expression Profiles

Set type: cell line
Association: gene-cell line associations by differential expression of gene across cell lines
Measurement: gene expression by microarray

Low expression (2489):
ACTN4, PFN2, PPM1F, PVR, ETFB, UBLCP1, OR6W1P, SNIP1, NR3C1, PLOD2, MAPK1, PARVA, QTRT2, CLP1, ULBP3, PTRH1, PFKFB2, OR7G2, FIZ1, GFI1, GDF7, QSOX2, CDK5R2, HECTD3, BARHL2,
FNDC8, BIVM, IER2, ACHE, SLC41A3, IL17D, RRP1, PPP3R2, OSBPL11, KCNK4, UROD, DPYS, PTX3, ZBTB6, SPNS3, HPS4, COMP, VNN1, CCDC102A, RPRML, SHROOM1, KRTAP13-3, SYMPK, PRRG1, CDK3,
TRMT1, KHDRBS2, COQ4, C2, STK32C, ANKK1, ERF, TRIM55, RRP12, ARL10, POP4, RPL18, PIGR, NKX6-2, FBXO31, ITGB3BP, BACH1, PRKAG3, APOBEC1, PRSS35, AVPR1A, DHH, RNF175, ID3, CLDND2,
GCM2, SIX3, SLC66A2, SOX30, LATS2, TOR1B, SLC25A28, WDR74, FOXD3, RPL28, JUNB, RPS6KA4, RYR1, ANGPTL6, DRC5, ADAM11, SP8, RDH13, ZDHHC15, CPNE5, P2RY14, CLDN15, ZNF668, ASB6, CYP27C1,
KRTAP12-1, SIX6, TEKT2, GUCA1C, ATOH7, POLR1G, SRC, DDI1, RFXAP, CRYBA2, PPP1R15A, ATP4A, SELP, MUC13, MTPN, HOXA6, SAFB2, DACT3, ATXN7L2, FGF20, PYCR1, FZD6, FNDC3B, MAP2K7, EIPR1,
ERLIN1, BSND, BTG3, OIT3, TMEM117, EGR2, KRT12, ASB4, USP36, KATNB1, EMCN, CCNJL, MAP6, CCNL1, KCNV1, GTPBP8, CDC42BPA, PNPLA6, MMP9, PSMB7, UMPS, CYP2U1, PRKCG, FGF5, AKAP8,
ELAVL4, ZNF580, ID1, PHLDA3, CST8, PRR7, GALR1, TNFRSF18, PIGL, EIF4A2, TRIM67, GIPC1, PPARA, KLHL34, SYT5, NFKBIB, ZNF366, STX10, IL12A, FGF21, AQP1, PPP2R5B, ITIH1, WDR59, CNOT3,
C1QL1, GYS1, CD8A, PITPNB, ITGA2B, TNFRSF8, ADPRS, CHST7, ARHGEF1, NLRP9, NAT9, TAL1, SLC43A2, CXCL5, ARL4C, SOX11, GCDH, PALS2, CACNG8, KCTD2, BACE2, MLX, MCHR2, ECSIT, VGF,
KLHL26, NPPB, IRF4, PUM1, KCNK16, LCK, CRISP2, HSD17B12, ENPP6, CNNM2, FLNC, RP1L1, SPOCK3, C8B, RRAGC, CRYBB1, OR1L8, MYO9B, LGR6, FGF11, NKG7, OTULINL, RAB3IL1, RASGEF1C, MECR,
DMRT1, SLC1A7, PCDHA1, RAD23A, BARX1, RSPH14, TOP3B, RCL1, ANKRD53, SFRP5, REM1, GPR3, PRRX2, KRI1, MPL, SACK1E, GPR62, MESP1, TLX2, DRD2, TNFRSF21, KCTD8, NKX6-1, MMP28, LORICRIN,
DEF8, TMEM132E, CCDC50, SPAG9, ATP6V1G3, ARHGAP25, PLCD3, TMEM44, FGF17, ERAS, HTR4, SOX8, TNNI2, GGA3, ADAMTS2, LRCH1, CCL19, SCGB3A2, ADAMTS18, TERF2, ARMC7, IL2, GCG, HOXA10, TF,
TRUB2, SNAPC4, TNFRSF4, PLD2, LY6G6D, APC2, COMMD2, RAP2B, TRIT1, EOMES, NID1, C1QL2, SLC25A18, MYOZ3, DHX36, MDGA2, NOL10, ME1, MBD3, PAX7, SLC17A7, DUSP3, SEC22A, REXO2, FBXL12,
SAFB, USE1, TNFRSF1B, SELE, AMPH, LCN9, ATG3, DUSP2, SORCS2, ACTN2, BTG1, EFNB3, SOX10, ADCY5, SLITRK5, ZNF584, SLC10A4, RPL24, BLOC1S3, ACP4, FOXL1, PHF19, PDGFRA, RIOK1, GRWD1,
FBXW9, TIGD4, H2BC26, CDK5R1, CDKN2D, NCK1, APBB1, SYDE1, MRPL16, DIAPH2, PLSCR2, CLEC4G, HNF4A, APOE, GPR18, ITPKA, HLX, SART1, NMD3, IL12RB1, PPM1K, ABCA6, CHST2, PAPPA, MCM3AP,
HCRTR2, PROC, DOHH, ZIC5, GDF6, HERC6, SLC2A4, DSCAML1, KIRREL3, FEZF2, HBQ1, URM1, FOSB, EHD1, RXFP3, PID1, APOC2, COL18A1, KCNH3, MEF2C, WDR81, S100A12, ZNF593, SEMA7A, GLG1,
PRPF31, GDF1, GSX1, RNF186, PLEKHA4, BICD2, TRPM2, SF1, XKR5, COL8A2, DPH2, FOXF1, ALX4, INPP5E, STAB1, RTBDN, ACTN3, CSMD1, TMEM158, CILP2, DLL3, PRDM8, UBASH3A, IRX1, CDC42EP5,
CYP24A1, CCN4, LCP2, CACNA1G, TESC, IHH, MGAT5B, RORB, NKX2-3, MYO18B, GPR6, GADD45B, MINK1, WNT10A, JPT1, EXOSC5, LRRC3B, MIGA2, MLKL, TNIP3, RELA, MAP2K3, ERCC2, ASPHD2, SLCO2B1,
GNA15, RELN, MYH2, SMTN, LY6G6E, CLDN10, IKZF1, PROP1, PIN1, SLC9A6, KTI12, POU3F1, H1-6, SACK1C, PABPC4, CAB39, OSR1, TRIP10, CNBP, PRDM16, MELTF, KLHDC4, MS4A10, PARS2, KRTAP13-2,
GRIN2C, ECE2, DZIP1L, CYS1, CEACAM19, PLD1, OR1M1, NCBP2, ESS2, PLSCR1, SUPT5H, TRPC5, IRF8, OSM, CAV3, TTLL2, OPA3, CHST13, UNC5D, CYBB, NPAS4, TSNAXIP1, AADAT, OSBP, KCNQ2,
BMP10, FXN, SIT1, CCDC12, ADPRH, GNE, MYO1F, PKLR, RFTN2, SLC22A9, TRIM65, SNTB1, TNFSF9, SEMA5B, PGM1, SLC25A19, KCNH6, PGS1, FUT4, RABEPK, PMPCA, MRPL4, PMFBP1, TMEM131L, APBA1,
ZNF334, DUOXA2, COL6A3, ST6GALNAC3, SLC25A32, DES, RUVBL2, FARSA, GIPC3, PYGM, LONP1, OPRD1, SLC22A20P, RPS5, SLC35F3, DGKG, F2RL2, GATAD2A, BOK, GMEB2, FXYD1, CYP26A1, LPO, UPF1, KCNF1,
NRTN, FAM89A, NPY2R, GPX7, CRTAC1, VGLL2, THRAP3, ATP10A, FBXO7, STING1, DNAJB5, ACTA1, TCF15, EVX1, SLC2A5, PIGS, FAT2, FZR1, NCLN, WNT2B, CTHRC1, JPH4, TMEM61, TMEM101, THBS2,
GABBR2, HSD11B1, RASSF2, ABCG5, EN2, NMT1, LCTL, LIMS2, PES1, TBX21, A4GALT, OLFML2A, GIPC2, MPZ, ADD2, ZNF576, DLK1, OR2G3, LSS, BGN, FGF22, MMEL1, GBP5, RPL39L, NR0B1,
CFAP100, EPHA8, POU3F3, PADI1, EIF4A3, YIF1A, BID, GPR17, PROK1, TAS2R38, CACNG3, CIZ1, PPP6C, ACSBG1, OR1N2, HOXA3, SF3A2, NPLOC4, SLC9A9, PAX4, POU2AF1, GALNT9, FTCD, TCHH, CHST6,
ASTN1, IHO1, MAP3K11, DDO, PFAS, SCARA5, ADAM17, PCDHB10, GPR37L1, BMX, GPAM, MYC, LRRC59, SOCS3, CXCL3, NUMBL, CCDC81, CSNK1D, PHF23, SGSH, RCAN2, NFE2L1, TMC8, ABO, KCNQ4,
AP2M1, MAPK7, TRIB1, HOXD1, IL5RA, DSC3, TRAPPC4, H2AC25, LAMC3, CLDN16, DSC2, TFAP2D, LYPD2, AIPL1, RD3, INSL3, ANK1, NIPSNAP3B, PGPEP1, GAP43, OXT, PLA1A, ARHGDIG, SLIT3, ZDHHC8,
POGLUT2, SLC27A5, ZNRD2, SIM1, PCNT, NUCLEOLIN, GCK, RGS14, DHX38, CMTM3, SF3A1, SEC14L5, ATP6V1A, SIN3B, SUPT6H, ANKDD1A, NRG2, NLRP3, RBP7, BAAT, PLXNA1, MS4A5, VAC14, ANKRD35, OR4N5,
PDCD2L, RAB6B, CRYGN, COL5A2, MRAS, ZIC2, CDKN1C, CACNA1A, TEK, ZNF784, CDH23, ATP2C1, ADAMTS10, PKDREJ, RAB32, MAP6D1, DDX25, ADCK5, KIFC3, LGALS4, DHDDS, FABP2, OTP, OCEL1, TNFAIP6,
RTP2, GNB1L, CYP39A1, SLC13A4, KEAP1, KCNMB2, IL10RA, AKAP12, WNT3A, GPR88, LYSMD2, CCDC85B, EGR4, FGF19, SYN2, PDE4A, SPATA1, CDH4, ZSCAN22, PODN, CCN1, MAST1, CATSPER1, TTC16, PGLYRP4,
HLA-DRA, PSTPIP1, SLC16A9, PCYT1A, ST3GAL2, SLC9D1, KCTD12, CLDN19, GLI2, SGMS2, ADGRA1, TIMM50, EXOSC2, RUNX3, SMNDC1, DDX5, MED4, TRBC1, MON1B, CD47, SPA17, SERPINB7, CPXM1, CAMKV, CACNG6,
GPR150, MBD4, CCDC43, OR11H6, PDLIM4, TRPV2, LIG4, ST6GALNAC5, NIBAN3, TLX3, TBC1D23, KIF1A, GJA3, TMEM169, NUFIP1, KRTDAP, IGF2BP1, GRM6, ISLR2, AGXT, LGR5, COG1, CFD, XAB2, CFL1,
ITGA11, TTLL6, RPL3L, ELL, SOX3, PDE2A, CLEC2B, FOXE1, JPH2, OSBPL3, MYL7, BEX3, TMEM108, FGF4, SURF6, SCD5, OR4K1, MYBPC3, ZFP42, ZBED3, AGTR1, SLC60A1, HBM, FGF8, COX6A2,
TSC22D2, PRPH2, IL1B, CDH6, COX7A1, B4GALT5, QPCTL, GPR161, GFM1, ADAD2, ODC1, THG1L, GIMAP8, TBX2, IL27RA, AMN, FBXO39, CCDC191, B9D1, P2RX5, PTPRN, KYAT1, ROBO3, ZNF653, CD164L2,
BRSK2, MCL1, GAB3, NKX2-1, NIPSNAP3A, PTCH2, PODNL1, HSPA12B, YOD1, PIGW, MEF2B, RBMXL2, MAGEB10, ADAMTS16, MRPS12, B3GAT1, IL17F, NUDT2, HGS, MEGF8, SAA3P, ARRDC2, CCDC86, PDZD4, SLFN11,
CCDC28A, NGFR, SLC25A27, GSG1L, NRGN, PADI4, CORO2B, VWC2, ASPNAT, BATF2, HTR1D, TTLL11, MAP7D1, MRPL27, TRIM25, GTPBP3, AP2A1, TBX5, OR52E5, ZCCHC12, KRTAP11-1, MAMDC4, DMRTA1, CDH22, C5AR1,
DCUN1D5, PSD2, NME1, MRPS22, ENG, MOS, FAM131B, MAP3K10, AMELX, ARFRP1, IRF3, POLE3, ZNF202, CCN3, GNG5, DOK6, PRKY, EREG, ATP4B, ANKRD2, ZNF775, AVP, GPR139, TLR2, MYO1A,
NLE1, SPO11, ELP1, PRSS21, CABP1, SLC47A1, WASF3, RIOX2, GART, SHOX2, PDCD5, GABRA2, OR13C9, UPK1B, SNCB, DCLK1, B3GNT7, CPZ, ITGB3, GBP7, MATK, HCN4, SERPINB9, TJP2, EBF1,
GRP, NETO2, MRPS6, RASGRP4, POLD1, CPNE7, CHERP, WBP2NL, MED15, KLHL32, MEN1, RNF217, CLEC11A, FOXL2, AMOTL2, CADPS, ZP2, MAP3K14, NHERF4, ABCG8, SERPINF2, IL18R1, SEPTIN4, TTC4, ANKS4B,
PPP1R14A, LTBP4, MMP27, MC2R, YBX2, FSD1, KRT10, NLGN1, LUM, BTNL9, RIN1, MRPL50, MRM1, DYNC1I1, IPO13, OTX1, PDYN, LRRC19, PYDC1, CRLF3, RRP1B, COL5A3, ZC3H13, TKTL2, MASP1,
HIC1, FOXF2, B4GALT2, RBM4B, DRD4, EPHX2, LOXHD1, POLDIP2, SMARCA4, ANKRD13B, AHSG, EPDR1, CHIT1, TXLNA, ARR3, ZNF101, ARHGEF4, KRT3, ZFP36L2, TBKBP1, REG4, PPP1R13L, ELOVL3, GUCA1A, ARMC6,
CPNE6, MUS81, DHRS3, KRT9, GP5, DMRT3, TRPC3, AMOTL1, SUFU, ZNF581, KRTAP17-1, MFNG, PARL, NGEF, ARL4D, CNP, AKT1S1, ZNF575, MRPL54, FBXO27, FOXO1, NKD2, REC8, FBN3, RGMA,
KCNA7, TMEM59L, CASC3, MAPKAP1, ANKRD40, GNG8, FILIP1, PPP1R1B, CD207, SHH, DIRAS3, ZDHHC5, WDR18, WFIKKN2, ACOX1, NEUROD6, VIL1, TRPM5, NPVF, ADM, COL23A1, STAT4, TRHDE, ASB2, WDR4,
MATN2, LRRC8A, PSMD11, RELB, PON1, SAMD4A, EDNRA, ZNF23, TRPC6, SLC7A6, FZD9, CEL, COL1A2, PTPRH, LRP12, CMKLR1, CDA, TAX1BP3, NAT14, EPN1, HOXA5, CETP, HES7, PDE6B, KCNA5,
ZNF114, IER5L, SPINK5, CLPB, MRPL11, NR2C1, CD52, NMUR1, NAALADL1, FKBP6, KCNS2, FBXL19, MED8, KLF14, HERC5, TMEM171, PAX1, SOX1, SEC14L1, GAS1, SLC7A6OS, OTUD7A, SLC6A1, FIBP, MFSD1,
RYK, GPR15, UBQLN1, FKBP1B, TOM1, LALBA, TSHZ2, PLSCR3, TMEM88, UGT3A2, OTOP3, VWA3B, PTGFRN, PEG3, GREM2, INMT, MNT, PDCD11, MED9, CIC, SRI, SYT11, SSTR4, CLTCL1, TNFRSF12A,
POU4F2, SIX1, TPPP3, DPEP3, FMNL1, WNT16, EPO, GPC1, DVL2, CHRD, ZBTB5, UCK1, ICOS, LMNB2, MRPL44, MTA2, SCAF1, CPA1, POFUT2, ZNF696, TGM6, MRGPRE, MATN1, ADARB2, FXR1,
ABCC3, GAL3ST1, ICA1L, KLHL18, KDR, CCR9, EFEMP1, IRAK2, FTSJ3, HAPLN2, PRDM13, ITGB7, CASC2, TLR8, FRMD8, CNKSR2, NOTCH4, ZNF317, LTBP2, TUBB2B, PPP1R12C, SH2D2A, TAF2, PFKP, AMPD1,
CA3, STRN4, SRPRB, RAB3B, TRIM7, FEV, DUSP7, NIBAN2, EXOSC4, SLC6A2, PWP2, PNMA3, SYN3, EFTUD2, NOL6, SLC22A16, WNT6, ZBTB32, P2RY1, SPMAP2, ZFP28, RAP2A, MYL1, ZNF565, FEZ1,
DPP4, KRT25, SNX11, AGTR2, MYOM3, MED24, RPL35, P2RY11, ZFP36, SLC35A5, BICRA, CDH16, ASGR2, COX4I2, ZNF234, NR6A1, APP, HOMER3, NUDT21, HOXA4, IGLV3-22, ROBO1, SOX17, MBP, KIRREL2,
ARMC5, ETV5, LSM10, CSF1R, EBNA1BP2, DPYSL5, MRM3, LGI3, RASAL1, KLF2, GOLGA1, GPR156, WSB1, EGFR, GPT, RNF166, NR5A1, MAPKAPK3, GIMAP7, FZD2, DPYSL3, KCNE1, DCC, GPC2, KHDRBS1,
GYG1, BBC3, STX5, ELMO1, RASGRF2, ITGA7, GSPT2, TRADD, NKX2-8, POLG2, AQP6, PAX5, CPE, TCF7L1, CARM1, SEC31B, FATE1, MRPS2, GLOD4, MUSK, MCAM, APBA3, CDC42EP2, EGFLAM, CHST11,
BARHL1, SPOCK1, KRTAP19-6, ALOX5AP, RECQL5, SLC5A1, BCAN, FCGR1A, FANCG, BAIAP2L2, PIK3R5, MPHOSPH8, SNCA, HS3ST2, OR5P2, MTMR4, COL13A1, EXTL1, KRT24, LUC7L2, MYOD1, HSPBAP1, DNAJB1, ENTPD7, ASCC2,
PLEKHO1, CCDC124, ADGRA2, SH3BGRL3, PRND, STOML2, RFX1, GINS3, DDX28, SCN4B, KCNQ3, TERT, LANCL3, TTC28, MYBBP1A, SLC25A42, KCNJ4, KCNAB3, RHAG, FYRD1, SLA, GPR119, ARL13B, DNM1, TNFRSF9,
GSX2, CIMAP1A, CBLC, ACACA, SMAD9, VIPR2, SLC27A4, CBFB, PITX1, CD70, SIPA1, MKS1, ENOSF1, BCL9L, TFDP2, AGK, AIM2, P2RX1, EBI3, HEATR6, U2AF1, ADGRE3, ARHGAP24, ZNF787, ITPRID1,
ARHGAP9, EPHB1, MMP20, MRC2, KRT77, FBXL7, LMO2, RUVBL1, KCNK7, RUFY4, ABCG4, PCDHGB3, CCDC47, GALNT17, ERICH1, TMEM132D, ESAM, SCHIP1, TUBB6, NPR1, CD19, SPTA1, SF3B3, SERPIND1, OR2B2,
CD300LG, EXOC3L2, TNFAIP1, ELAC2, SLC6A19, AKAP3, ZNF462, ALDH16A1, KLC2, CLIP2, SLC22A11, IL11, CARD6, CC2D1A, NOC4L, CHST3, PRPH, UBE2R2, PRSS23, OR4S1, ADAMTS6, DMRTC2, MBIP, TAF7L, CDH17,
MRPL39, OR51D1, CENPT, AP1M1, ZBTB26, GPR55, TM4SF1, TGFB2, FOXJ3, GNL3, SLC41A1, NIP7, NSUN3, NEK6, PLS3, SLC34A1, HCLS1, CRKL, KCNC3, PORCN, HAS1, EIF3G, LAT, PRTN3, TNFRSF10D,
GANAB, EIF1AY, NOLC1, ZNF574, DDX31, HOXC12, PRDM1, RPL19, POLR2G, UBE2E3, UPB1, DLK2, PDZD8, TAF6L, CD244, YY1, AGXT2, KCNG2, GAS2, DOLK, LIF, PIH1D1, GFRA4, CYP27B1, TSPYL6,
HAND2, GHRH, ID4, CD79A, DEPDC7, GAPDHS, GPATCH3, ZIC1, MRPL58, MCHR1, RHOJ, UCN3, BIN1, DNAI2, OPRL1, P2RY13, TIPE1, PIK3AP1, EGR1, ARMC8, ANGPTL3, ADGRD1, ACE, WNT5B, FXYD4,
LSM14A, LHFPL3, TGM3, ABCB5, USP2, SLC2A7, ZNF503, GUCA2A, POP1, RLF, USP16, ACAD9, CLRN3, SYT17, MMD2, MAGOH, LIPC, SLC7A1, CPA2, OR56A4, ATG4C, GEMIN4, ZBTB47, L1CAM, ZP4,
OR51V1, DKK3, INSM2, GAD2, ZFPM2, SLC9A3, KLK10, DCN, PEX5L, ALAS1, MARK4, SHKBP1, VASH1, VCF1, UBAP1, HPSE2, HAPLN3, EIF4G1, TLL1, SMTNL2, INSRR, CABP2, PLCG2, SLAMF1, CNTNAP1,
PASD1, TMEM69, LYG2, TUSC3, CACNA1B, CBLL2, ZAP70, ZNF624, ANKS6, ADGRE5, PLAAT5, HHEX, SLC8A3, GRIK2, DSCR9, DDX51, NTRK1, CDK10, RETNLB, MAP1S, ZNRF4, PPFIA3, ADRA1B, SARS2, CRHR1,
PTPN23, RNMT, LCE3C, DUSP13B, SAA1, TAF15, OLAH, PSMD7, RSPO1, KCTD4, EIF2B3, ZNF414, PPP1R14C, SMURF2, TFIP11, TRPC7, IL10RB, PLCB2, OR4X2, PLAGL1, PDIA2, CDH12, SMO, GFPT2, PENK,
FBXO2, FOXQ1, PCSK5, FLT4, CRTC1, LTK, FUT5, EVC2, DNAJB8, CLCN2, GABRP, CXCL16, VNN3P, DNAJC5B, SHB, OR51F1, PSENEN, LZTR1, FGF18, RBP1, VENTX, P3H1, GPR162, PTGS1, CHCHD6,
ITGA10, SPTBN4, GTF2F2, OR5AK2, CSMD2, DAGLA, NOX1, RWDD2B, CST6, DBR1, QTRT1, FAF1, AP3D1, LDHC, HOXA11, KRT71, TNFRSF11B, RABL3, PDHA2, CCND2, RNF125, ITGBL1, RDH8, DHODH, PRMT1,
TMEM130, ASB17, RASGRF1, RS1, PRPF4, CAMK2A, SIRAL1, COL17A1, TGM5, KISS1, CAPNS1, ZNF526, AOAH, PHOX2B, CCDC54, PCDH8, CASR, SOX21, FMR1NB, ADAT2, NEUROG1, RNF19B, SPIN1, SPATC1, DCAKD,
COPZ2, COL5A1, RBMS3, SLFN5, AIF1, COPS7B, TMEM121B, ATOH8, TOMM70, DPEP1, TAFA4, SPINK7, HLA-DPB1, SETX, SIRT6, KISS1R, LRP8, MADCAM1, CDH19, IGSF10, NAP1L3, MAGEB3, RHBDL3, PROKR2, CNTNAP5,
EMID1, MRPL40, CD84, ELOF1, TNFRSF10C, SCYL1, SLC7A10, SDK2, KCNK17, RNF212, LAG3, TSPAN7, GFAP, SIM2, FBXO34, ALDOB, SLC25A25, VCPIP1, PGLYRP3, FAU, PLAUR, OLFM4, DUSP18, BCL11B, CXCL1,
DDX42, PRMT8, MYH6, SLC16A8, ENOX2, EPS8L3, SNRPD3, SLC45A3, ELAC1, DPF1, HAL, ECE1, GNG11, SLC22A12, PRR18, MAG, TMEM86B, TFR2, MAGI2, TRGV5, PRDM5, SCRN2, GHRHR, MED1, RFC4,
RNF20, GRHPR, OTOF, MGAT2, IGSF22, PSMC5, SV2A, STAT3, WDR88, ABCA1, CCL5, OGDHL, ART5, HS3ST5, PNCK, GAS2L1, GPHB5, INTS9, MKX, KLB, MAP3K3, UTS2R, GUCY1B1, ASTE1, CRB1,
BIRC2, DYSF, SCIN, ATP13A1, TOP1MT, F2, RPS6KA3, ANXA1, MED25, CSNK2A2, UBQLNL, ADAMTS8, RBMS1, CNTN5, NT5C2, MMRN1, TAGLN3, CACNA2D2, RAB14, CXCR3, OR51A2, ZDHHC6, ELOA, ESR2, NDST3,
SPINK6, HPGD, CARD11, ITK, DUOXA1, IMPDH2, PPRC1, GPR146, CX3CL1, AICDA, SCN4A, TCAP, KCNJ8, PPP1R3A, MORC3, EMX1, PCDH10, TFAP2E, BCAS3, SCRIB, FLI1, SEC16B, RFLNA, DPYSL4, RPS7,
EMILIN3, ADH7, PLXDC2, NFKB2, SCN11A, NDUFB7, CRHBP, USP20, PABIR1, CA6, OR6V1, MN1, ZNF154, TMEM119, SCT, ZNF132, GNPDA1, EIF3E, TFPI2, CHST10, GRB2, PAQR3, WT1, CLXN, GRIN2D,
MIER1, KCNMB1, NR4A3, NDN, NAPSA, CDX1, GPR45, DEFA4, WNT5A, CDH11, PRKCI, RIPK4, CAVIN3, PCBP3, RAB36, DAPK3, RFT1, PIK3R4, PUF60, TRIB2, DUS3L, PSMD12, HDHD5, TYK2, BLID,
YJU2B, DGCR2, WDFY1, KARS1, FMNL2, FAM131C, SPATA4, DKK1, SMYD1, HABP4, SEPTIN6, DDX3Y, UTP4, DAZL, ALDH1A3, RUNDC3A, KCNJ12, MRPS31, MCOLN3, ADAMTS14, MID1, ZNF589, SLC10A3, PARVB, ST8SIA5,
RCVRN, MUTYH, SLC6A5, WNT7A, SLC15A1, LENG8, RASIP1, CHAF1A, KLF10, GPM6B, DCHS1, CCDC9, DNAJC6, PTGER1, ESRRB, CLDN14, GTF3C4, CAV2, B3GNT1, FLII, NKD1, COQ8B, MFN1, DDX53, BAX,
OR1C1, RPRM, HR, PSMB2, SEMA6C, UCHL1, VMO1, CYP2W1, VSIG4, NLGN3, LSM11, BMAL2, CD33, CYFIP2, GP9, GYPC, SMR3B, ADAMTSL4, PIK3CG, WDR6, PLP1, OR6A2, NLRC4, OR56B1, ALX3,
GPATCH1, EN1, PRKCA, ALOX12B, APCDD1L, ZNF583, TMEM67, PITX3, RPA4, VSTM2L, SH2D4B, EPHA3, PRDM14, SH2B2, SCN3B, NLRC5, ZSCAN10, U2AF2, ZNF454, CCDC88B, SLC12A5, RNF121, ANGPTL5, LHFPL6, SP2,
HRH2, ELAVL2, UBE2O, OSBP2, EFNA2, MIP, PPEF2, CHRDL1, ZDHHC18, DMD, SEH1L, NUDT10, FOXA2, RNF145, TRIM35, CCL21, ERAL1, EXOC7, CD1C, ANK2, ARHGAP45, IGFBP6, RCN3, ADGRL2, PLXNC1,
GRM7, PHOX2A, ZNF214, GGN, LDHB, MSLN, GUCY2F, LDHAL6B, OR6K3, ZNF146, LIX1L, AJAP1, TGFBI, PHC2, ACAN, YEATS2, DDX43, DUSP26, IGSF11, DCTN3, FAM76B, LSG1, PLN, HECW1, MGAT3,
ATF5, GPC3, PCID2, LRCH3, ARHGAP28, DYRK1B, HTR2C, PLA2G4D, SYS1, PPM1E, KRT40, DSCAM, KCNN3, RTN4RL2, UBE2G1, EPHB2, PSD, ZMYND15, CLPP, KIF17, FOXC2, DIP2A, H1-7, EHMT1, PHF21B,
NFE2, SNX27, HIF1AN, RRS1, EIF3H, ME3, ZMAT3, LHCGR, OR2AK2, OR51I2, RASL12, ZMYND19, DIO2, KL, FUT3, MYLK2, CAMKK1, ALK, EIF3A, SIX5, UROC1, GALNT12, GAA, NMS, MGAM,
ABCF3, KCNG1, TAC1, RIN3, KLHL30, OR2L2, ZNF235, SIGLEC12, OLFML2B, PARP12, CARD9, SSX2IP, IL7, PPP5C, HIGD1B, LRRC8D, CDR2L, NUDCD1, IL21R, TEX12, GATA6, ADGRF5, SIAE, MPPED2, SCN8A,
CDX2, DDX21, PTCHD1, PRKACA, SOAT2, PSMD3, CLEC6A, FSCN2, TNC, MCF2L2, TBC1D21, CORO6, CTLA4, MSI1, TRAPPC5, STEAP2, POMP, ABCA5, KCNAB1, SALL1, CIBAR1, TAMALIN, COCH, INTS2, MBNL1,
FPR1, LY75, AOC3, RIPK2, LAMP3, POU4F3, CNGB3, UBAC1, LRRTM1, RBM38, LYZL6, FUT6, IZUMO1, FOXN4, ASIP, CXCL12, TSGA10IP, ITLN2, CPT1C, TRIM37, ZNF227, CCK, STAC2, KRT28, CACNA1S,
PHACTR3, PCOLCE2, SCN7A, HRK, SLC2A9, RNF7, FOXG1, ADAM19, CNGA1, FBLIM1, TUBD1, PRKG2, CLDN1, SLC6A3, ADGRD2, ATP5F1D, ZNF684, OR52N5, RTL4, DNER, OR6N1, ATP13A3, C1QTNF8, AIFM3, OR51G1,
FYB1, PRLHR, TRPM1, RAB34, MMP25, SLITRK1, DDIT4L, NR2E1, SPRY2, RAB7A, HOXA2, GEMIN7, MAPK12, MKRN3, FBL, MPO, CLDN11, FRAS1, P2RX3, P2RX7, CNNM1, KIF7, PADI6, ENTR1, GABRG3,
PLA2G2F, PRM1, RIMS1, OR4D11, DAPK1, MACROH2A2, CD72, STAC, FGFR3, SLC6A4, TMEM39A, TGM2, TCOF1, DOCK3, SSBP1, UPP1, TIMP3, C3, MTMR8, HLA-DOB, FBN2, NSUN7, P3H2, ADCY2, PLEKHF1,
SERPINE1, EIF5A2, CAV1, SLK, BAD, ADAMDEC1, NLK, TSC1, KLHDC8A, DAB1, CRLF1, DAAM2, CKS2, P2RX2, CNTROB, SLC36A3, CAVIN1, LHX3, OPCML, LETMD1, TAAR6, IFNGR2, ASXL1, NUP88, GABRB3,
BIRC5, SFRP1, SAMD4B, CD28, MYLK, COL4A2, RBM42, CHGA, ZNF524, TMEM126B, ZNF45, ZNF804B, CITED1, RBPMS2, HOXD9, GAS2L2, EHD2, AFAP1L1, LRP1B, SLC37A3, JAM2, PABPC3, ZCCHC7, RCOR2, COL27A1,
LONRF3, GPR27, FST, EFHC2, AXL, TLN1, MS4A6A, MRPL43, TMED6, TBR1, PSMD5, GPC6, TEX10, DTX4, KCNS1, FHL3, NALCN, ANTXR1, COG8, UNC5C, AASDHPPT, MIA, LDLR, HACD1, ZBTB16,
ACAD8, TRIM31, UGT8, ST6GAL2, RAB11B, CPM, ZZZ3, KBTBD6, IFT20, BNC1, SEMA3A, CACNG1, CNGA3, ERN2, SMARCA1, ACTA2, ERC2, NR1D1, MMP14, SLC38A5, MMP19, CCDC90B, THBD, DHX34, DYNC2I2,
SLC30A2, EPHB6, BMP6, NSUN4, USH1G, IFIT5, ZNF8, BLCAP, FLT1, RHOXF1, DSC1, CLEC4F, GAL, IFRD2, TSHZ3, ISL1, PGC, RPUSD4, GIT1, CDC37, NMNAT2, EYA2, ADGRG2, DUSP14, NECTIN3,
ITIH5, CNTN1, DMGDH, RARRES1, COL6A2, TSPAN2, BCL3, FOXN2, TSPAN32, CSTB, MTF2, PDXK, ERCC1, NKX2-5, FAP, MAGEB4, RTP1, HLA-DRB1, FNDC4, SSTR1, CEBPD, MARCO, GLT8D2, RHCG, MTMR9,
NDEL1, PPARG, BMP8A, RGS6, BMP15, MYL9, TMPRSS11D, ALOX5, PPP1R16B, FRMD3, USP26, CCNO, KLHL3, MEX3C, PER1, ABCC4, LRRC8C, NF2, CAMK4, ERG, NUDT16, ATF3, REEP2, LIN28B, PLA2G4C,
AUTS2, RAB30, ZIC4, QPCT, SLURP1, MTHFSD, ACSL4, NUFIP2, CABP4, ABL1, PTGS2, ZNF502, POU4F1, HYAL3, SLC46A2, AGPAT4, ALOX15B, CSF2, TTC12, S100A9, TAFA5, RLBP1, JPH3, TAS2R1, TUBA8,
KCNA4, TBX10, BAIAP2, CSF2RB, ABCC9, PDE1B, GJB5, CDH5, PCYT1B, TBX20, BACH2, EMB, NRG1, MAGEA5P, PDK4, MEP1A, CEBPG, BTBD16, ADGRE1, SMOC1, DACT1, G6PC1, IL3, PLAU, CTF1,
VAV1, XPO4, FHL1, ZNF180, STRA6, PKP1, AQP3, SERPINB10, C1S, LOXL2, TPM2, MC1R, IL7R, COL4A6, COL4A1, LYN, SLC43A3, PTGIS, DIRC1, KHSRP, LIN7B, KCNQ5, ITGA4, FDXR, PYGO1,
CCN2, GSDME, NOSIP, ZNF667, ABCA2, NRP2, RAB39B, CHRNB1, ALG2, PRSS12, L3MBTL4, RAET1L, PRAME, LOX, CD6, SERPINE2, KRT5, UGCG, SEMA6A, VGLL1, TRIM63, GNAL, B4GALNT1, ADGRF1, SLC2A12,
CASP1, S100P, ADGRE2, POPDC3, KIRREL1, SLC1A3, NT5E, SNCAIP, ITGA1, CD163L1, DZIP1, ETS1, GSTP1, SNAI2
